# depolymerization

Organism: Homo sapiens
Source: Harmonizome dataset GeneRIF Biological Term Annotations
Set type: biological term
Association: gene-biological term associations from literature-supported statements describing functions of genes
Measurement: association by literature curation

Genes (36):
- ACTA1 (actin alpha 1, skeletal muscle)
- APOE (apolipoprotein E)
- APP (amyloid beta precursor protein)
- CALD1 (caldesmon 1)
- CEMIP (cell migration inducing hyaluronidase 1)
- CFL1 (cofilin 1)
- CHFR (checkpoint with forkhead and ring finger domains)
- CKAP5 (cytoskeleton associated protein 5)
- CSF2 (colony stimulating factor 2)
- CSF3 (colony stimulating factor 3)
- EGFR (epidermal growth factor receptor)
- FHOD1 (formin homology 2 domain containing 1)
- GMIP (GEM interacting protein)
- HBB (hemoglobin subunit beta)
- HTT (huntingtin)
- ICAM1 (intercellular adhesion molecule 1)
- IL18 (interleukin 18)
- KIF13A (kinesin family member 13A)
- KIF2C (kinesin family member 2C)
- KLK1 (kallikrein 1)
- MAPK14 (mitogen-activated protein kinase 14)
- MAPK8 (mitogen-activated protein kinase 8)
- MATK (megakaryocyte-associated tyrosine kinase)
- MICAL1 (microtubule associated monooxygenase, calponin and LIM domain containing 1)
- MYC (MYC proto-oncogene, bHLH transcription factor)
- MYO1C (myosin IC)
- NEB (nebulin)
- NF2 (NF2, moesin-ezrin-radixin like (MERLIN) tumor suppressor)
- RAD51 (RAD51 recombinase)
- ROCK1 (Rho associated coiled-coil containing protein kinase 1)
- ROCK2 (Rho associated coiled-coil containing protein kinase 2)
- SYTL1 (synaptotagmin like 1)
- TARDBP (TAR DNA binding protein)
- TBCEL (tubulin folding cofactor E like)
- TNF (tumor necrosis factor)
- TPT1 (tumor protein, translationally-controlled 1)
